GO term: transmembrane transporter activity
Species: Candidozyma auris
Database: Gene Ontology annotations
Description: Enables the transfer of a substance, usually a specific substance or a group of related substances, from one side of a membrane to the other.
Identifier: GO:0022857
Parent terms: is a transporter activity
Child terms with annotated genes: monoatomic ion transmembrane transporter activity (138); molybdate ion transmembrane transporter activity (1); amino acid transmembrane transporter activity (5); urea transmembrane transporter activity (1); nucleobase transmembrane transporter activity (9); heme transmembrane transporter activity (1); organophosphate ester transmembrane transporter activity (7); nucleobase-containing compound transmembrane transporter activity (9); passive transmembrane transporter activity (24); active transmembrane transporter activity (127); macromolecule transmembrane transporter activity (1); oligopeptide transmembrane transporter activity (13); xenobiotic transmembrane transporter activity (6); carboxylic acid transmembrane transporter activity (10); modified amino acid transmembrane transporter activity (1); vitamin transmembrane transporter activity (2); lipid transmembrane transporter activity (1); azole transmembrane transporter activity (2); carbohydrate derivative transmembrane transporter activity (7); sulfur compound transmembrane transporter activity (10)
Aspect: molecular function
Evidence codes: IEA electronic annotation

Genes annotated directly: enables, IEA (180):
B9J08_000002, B9J08_000033, B9J08_000172, B9J08_000301, B9J08_000321, B9J08_000347, B9J08_000450, B9J08_000503, B9J08_000558, B9J08_000582, B9J08_000607, B9J08_000746, B9J08_000756, B9J08_000796, B9J08_000797, B9J08_000853, B9J08_000896, B9J08_000938, B9J08_001014, B9J08_001015, B9J08_001016, B9J08_001017, B9J08_001213, B9J08_001319, B9J08_001464,
B9J08_001487, B9J08_001499, B9J08_001519, B9J08_001521, B9J08_001523, B9J08_001526, B9J08_001527, B9J08_001528, B9J08_001542, B9J08_001559, B9J08_001567, B9J08_001737, B9J08_001834, B9J08_001952, B9J08_001984, B9J08_002065, B9J08_002110, B9J08_002186, B9J08_002227, B9J08_002237, B9J08_002239, B9J08_002241, B9J08_002243, B9J08_002249, B9J08_002250,
B9J08_002251, B9J08_002259, B9J08_002274, B9J08_002292, B9J08_002297, B9J08_002402, B9J08_002456, B9J08_002465, B9J08_002480, B9J08_002481, B9J08_002578, B9J08_002581, B9J08_002583, B9J08_002585, B9J08_002588, B9J08_002646, B9J08_002659, B9J08_002660, B9J08_002663, B9J08_002685, B9J08_002795, B9J08_002864, B9J08_002886, B9J08_002901, B9J08_002974,
B9J08_003017, B9J08_003020, B9J08_003036, B9J08_003049, B9J08_003134, B9J08_003202, B9J08_003352, B9J08_003465, B9J08_003540, B9J08_003830, B9J08_003908, B9J08_003921, B9J08_004040, B9J08_004097, B9J08_004099, B9J08_004113, B9J08_004140, B9J08_004183, B9J08_004188, B9J08_004204, B9J08_004243, B9J08_004264, B9J08_004429, B9J08_004436, B9J08_004448,
B9J08_004472, B9J08_004474, B9J08_004475, B9J08_004513, B9J08_004533, B9J08_004573, B9J08_004584, B9J08_004662, B9J08_004690, B9J08_004692, B9J08_004725, B9J08_004797, B9J08_004830, B9J08_004889, B9J08_004893, B9J08_004898, B9J08_004960, B9J08_005025, B9J08_005124, B9J08_005162, B9J08_005168, B9J08_005172, B9J08_005322, B9J08_005323, B9J08_005345,
B9J08_005375, B9J08_005403, B9J08_005491, B9J08_005492, B9J08_005568, B9J08_005570, B9J08_005571, B9J08_005572, CJI97_000174, CJI97_000321, CJI97_000347, CJI97_000504, CJI97_000560, CJI97_000584, CJI97_000956, CJI97_001035, CJI97_001036, CJI97_001037, CJI97_001076, CJI97_001077, CJI97_001078, CJI97_001140, CJI97_001613, CJI97_001780, CJI97_001782,
CJI97_001786, CJI97_001793, CJI97_001794, CJI97_001802, CJI97_002023, CJI97_002024, CJI97_002169, CJI97_002174, CJI97_002699, CJI97_002712, CJI97_002713, CJI97_002942, CJI97_003273, CJI97_004203, CJI97_004247, CJI97_004327, CJI97_004500, CJI97_004655, CJI97_004760, CJI97_005108, CJI97_005109, CJI97_005618, FCY2, MAL31, MDR1,
MDR2, RDC3, SEO1, TPO3, YHD3

Further genes annotated to more specific terms (238):
CJI97_004574, B9J08_001162, B9J08_001150, CJI97_000259, B9J08_002789, CJI97_000010, CJI97_003476, B9J08_003657, CJI97_002642, CJI97_002879, B9J08_005564, CJI97_005369, B9J08_002080, B9J08_005430, B9J08_003002, CJI97_004978, B9J08_004012, CJI97_004336, CJI97_004181, CJI97_003739, CJI97_004516, CJI97_003375, B9J08_001293, CJI97_001933, B9J08_002108,
B9J08_001005, CJI97_001995, B9J08_004118, CJI97_000177, CJI97_001421, B9J08_000982, B9J08_004430, CJI97_002891, B9J08_002759, CJI97_001551, CJI97_002980, CJI97_004329, B9J08_004066, CJI97_001444, CJI97_001718, B9J08_003664, B9J08_003122, CJI97_002339, B9J08_000867, CDR2, CJI97_002271, B9J08_004537, CJI97_002072, CDR4, B9J08_003146,
CJI97_003821, CJI97_002445, CJI97_005291, CJI97_000167, B9J08_003663, CJI97_000435, B9J08_002388, CJI97_001580, B9J08_002823, CJI97_001014, B9J08_001724, B9J08_002950, B9J08_004944, B9J08_004745, B9J08_003138, CJI97_001889, B9J08_005285, CJI97_001635, B9J08_000657, B9J08_002199, B9J08_004545, B9J08_005395, STE6, CJI97_002035, CJI97_003738,
CJI97_003600, B9J08_003720, B9J08_003832, B9J08_000831, CJI97_003027, CJI97_005524, B9J08_004913, CJI97_005607, CJI97_004018, B9J08_001183, SLY41, B9J08_004602, CJI97_005587, B9J08_001677, B9J08_005522, CJI97_000885, CJI97_003848, B9J08_003659, B9J08_004479, CJI97_000027, CJI97_003198, B9J08_001362, B9J08_004544, B9J08_000473, CJI97_002820,
B9J08_005208, CJI97_000263, B9J08_004494, CJI97_004011, CJI97_002911, CJI97_000988, B9J08_001929, CJI97_002560, CJI97_003591, CJI97_001356, CJI97_001729, CJI97_005303, CJI97_001979, CJI97_000405, B9J08_000003, CJI97_004686, CJI97_004859, B9J08_004452, CJI97_000507, B9J08_004562, B9J08_003323, CJI97_004958, CJI97_002134, B9J08_000969, CJI97_000855,
CJI97_003398, B9J08_001360, B9J08_003871, CJI97_001025, CJI97_000025, CDR1, B9J08_002699, CJI97_005591, B9J08_004933, CJI97_003906, B9J08_004753, B9J08_000501, CJI97_001595, CJI97_000148, B9J08_000995, CJI97_002683, CJI97_003880, B9J08_001254, CJI97_004699, B9J08_003808, B9J08_000032, CJI97_004494, CJI97_002517, B9J08_000928, B9J08_002146,
B9J08_001899, CJI97_002751, CJI97_002073, CJI97_002135, CJI97_005028, CJI97_002554, CJI97_005222, CJI97_000678, CJI97_000145, CJI97_000339, B9J08_002232, CJI97_001423, CJI97_001244, B9J08_002491, CJI97_001481, CJI97_003732, B9J08_003341, CJI97_001518, B9J08_003747, CJI97_001946, CJI97_004407, CJI97_001026, B9J08_001784, CJI97_005293, B9J08_002464,
B9J08_002836, B9J08_002715, CJI97_000760, SNQ2, CJI97_005017, B9J08_003518, CJI97_003416, B9J08_004560, B9J08_002187, CJI97_002006, B9J08_002173, B9J08_001241, CJI97_003076, B9J08_004593, B9J08_001774, CJI97_005594, CJI97_002871, CJI97_004997, B9J08_003413, B9J08_001351, B9J08_002202, CJI97_004806, B9J08_002954, CJI97_000757, CJI97_001001,
B9J08_000591, CJI97_002435, B9J08_002706, CJI97_002692, CJI97_003210, CJI97_002759, B9J08_004266, B9J08_001185, CJI97_000479, CJI97_003905, CJI97_001608, CJI97_005478, CCH1, B9J08_003040, B9J08_000804, CJI97_003088, B9J08_001998, B9J08_002815, B9J08_000405, B9J08_000262, CJI97_000805, CJI97_001458, CJI97_004939, B9J08_004473, B9J08_003300,
B9J08_003776, CJI97_005706, CJI97_003582, CJI97_003218, CJI97_002398, B9J08_004538, B9J08_005526, B9J08_005509, CJI97_005432, CJI97_003943, B9J08_000170, B9J08_001804, B9J08_000677
